NFYC (nuclear transcription factor Y subunit gamma) (part 3 of 3)
Homo sapiens, TFLink, small- and large-scale evidence

Targets, continued:
CDK6, ENSA, SLC35D4, FBXW2, NOVA1, REX1BD, IFT172, C19orf81, SHARPIN, TARS3, GTF2IRD1, OTUB2, FEM1C, PTPN3, DAPK3, QARS1, GUK1, FBN3, TSKU, NDUFB7, ZNF768, SDE2, FMN2, CCPG1, URB2,
USP42, GPR107, TASOR, TRMT61B, XRCC3, RALA, RECQL5, HCFC2, EIF3E, RPS2, FBXL19, PRKAG1, ANAPC10, LTO1, UBE2D3, PCK2, DCP1A, TUBA3D, NAP1L2, P4HB, COLGALT1, GAMT, PPP5D1P, PEDS1, ZDHHC11,
TNKS, NDUFS3, CDCA4, CERS5, ZNF626, WIPF2, JAKMIP1, ZNF547, FYTTD1, ZNF320, STAG3, ATP2B1, PPP1R3F, DOK6, VASH2, AASS, ZNF564, NEK7, PJVK, EVI5L, BLOC1S6, KXD1, DCTN4, TSPAN13, JADE1,
NXPE3, TBL1X, MIMS1, PTP4A3, MED13, H2AC12, NEU3, NR5A1, ADNP, ACAP3, BBS1, GPRC5C, ARMC10, ATP6V0E2, CSTF3, ZNF562, TP53INP1, CDK5RAP2, CDK11B, MMS19, METTL2B, AP1S2, GFER, DMTF1, OSBPL10,
CAMLG, PRMT9, LBHD1, CHD6, ATP6V1F, KDM3A, TOR2A, TRMT6, RBM25, ASB8, FIZ1, ZNF277, IKZF3, ZNF594, EEF1AKMT4-ECE2, RFC4, PIGF, MAP3K14, SPDYC, DRC4, NOS3, ZNF782, MCM5, SPSB3, NDFIP2,
ZFP37, GLG1, ITGA7, STARD5, GPANK1, RAD21, DISC1, PTP4A2, C3orf52, ING5, MZT2A, ELP2, PLPBP, ARGLU1, OTX1, CCDC138, NUP133, SEMA6A, TMEM222, TMCO6, RPA1, GATA4, NKIRAS1, CENPE, COMT,
SLC3A2, ORC6, ATG16L1, NAP1L3, DNAJC18, ABCB8, CCDC85C, EIF4EBP2, PPP1R11, COPS6, LETM2, ZNF638, FZD1, EIF5, PCNX4, ZNG1C, PISD, ABHD10, RNASEH2C, HS3ST2, GLT8D2, TP53I3, TOMM20, EDC3, CHLSN,
PWWP2A, EIPR1, CDC123, UQCR11, TMA7, DIS3L2, STOML2, DESI2, UBE2T, ORAI1, NKAPD1, UHRF1, MTHFD1L, ZNF212, KLHL20, DDX31, TMEM9B, ATP8B3, CKMT2, UBP1, PGBD2, TRIB2, FOXRED2, DMXL2, ADIPOR1,
REEP4, INIP, CARF, ASPHD1, ZNF550, CRBN, LIN52, RAB25, DAZAP1, BRSK2, TSPAN3, AMBP, SRFBP1, CCDC88C, BRIP1, RBM28, MVB12B, AUP1, GMPR, MAN2C1, ATE1, RFX1, ZNF721, HEMK1, BICC1,
ACTMAP, CREB3L1, EXOSC9, IST1, TMEM52, EPHB4, C2CD4A, ARHGAP4, SCAF1, RNF185, CBX8, XPO4, CHERP, ZNF18, SLC44A4, KAT6B, MKKS, TMEM231, ZNF484, DYRK1A, HERC5, TP53INP2, MPV17L, MASTL, ZNF410,
POLR1E, WFS1, ST20, SLMAP, PSMD2, EXOSC6, MAN1B1, C16orf95, SRPRA, CFAP298, SLC20A1, ZNF362, H2BC11, ALYREF, TRMT10A, SLF2, TEF, PPP4R3B, PPP4C, ARV1, TMEM208, ZNF837, FOXC1, HMOX2, SPOCD1,
KDM4D, ZNRF2, SMPD4, HMGB3, TPRG1L, RNASEH2B, POLR3E, CHIC1, SLC30A8, CDC27, NPC2, RMI2, H2BC14, MPP2, FDXACB1, CLEC4C, ZNF670, BKGD, PDE6D, POLR2C, FRYL, VAMP7, SLC35E3, RBM27, CUL3,
TXNRD1, INPP5B, DEPDC7, MRPL15, TRAPPC6A, CTNNA1, EEF1AKMT2, SYT12, CDIN1, CCNF, DDX1, EXOC5, MR1, SFR1, MRPS22, ZNF26, PDCD2, USO1, GOLIM4, PRKAA1, ZSCAN22, ARHGEF28, TMEM18, ZNF695, TLE4,
MAP2K3, VARS2, USP13, UBAC2, GZF1, MXD1, BTN2A2, ZBTB9, OS9, CREG1, KRABD2, RRM2B, SETX, APEX2, ALDH16A1, MBTPS1, PHRF1, POLR3B, ARSA, HROB, ANAPC16, RUNDC3A, SRSF2, FBH1, MORN5,
TIMM8B, VMA12, SURF6, MIEF1, STXBP4, TIMM9, TRMT10B, DDX54, GFM2, MTHFR, NKX3-2, EXD1, CNPY4, MPI, GOLGA1, DNAI7, GATA6, PGC, NUDT18, CBLB, SIM2, RPS11, MAP3K3, NR3C2, SNRPD2,
TPM3, FCHSD2, HES1, NDUFA12, NCOA4, ZAR1L, YLPM1, ZNF555, TMEM45B, GNPNAT1, SLC39A3, ARID1A, ETFA, GON7, NSMCE2, NRP2, NCAPD3, VILL, MAP4, BAZ1B, ZNF77, ENPP5, HDHD5, PPM1G, HBP1,
HSPA1L, CUL5, FOXC2, OASL, ACTL6A, DIP2A, QRSL1, CWF19L1, TLL2, WDHD1, ADIPOR2, UBE2W, DUT, FOXO4, ENPP4, TIGD3, LRIG1, TMCO1, HAUS6, MRPL55, TBX3, KIAA1191, INTS2, RAP1GAP, STMN3,
HYI, HLCS, AKT2, SZT2, BBS9, FXYD5, ATP6V0C, MYC, CCT6B, ABCD2, ZNF582, RGP1, LMTK2, C19orf47, MVK, FAM228B, CLDND1, MAK16, SH3GLB1, HARBI1, MRPL32, C8G, PPP2R3B, RAD54L, COX18,
GCNT1, SEMA4F, C5orf15, NFIX, FER, ZMYND19, TIMM44, BTF3L4, TIMP2, POLR2K, CAPNS1, RAB11B, MAPKAPK5, LNP1, POLG, ARL6IP6, NR2F2, FANCG, ZNF709, VIRMA, DAAM1, HDGFL2, PRPF8, OXLD1, PPM1D,
DZIP1, PIH1D1, SPRYD7, NUF2, PRMT7, SGMS1, GPHRA, PPCDC, RHNO1, MRPS18B, DNM1L, ERP29, GBF1, YKT6, COQ8A, HINT1, ZFHX2, TMEM187, PRR13, CNOT11, RPL24, NUP35, RESF1, PEX6, INSR,
CEP43, ANKRD28, RNF227, TIMP3, MAPK6, KDELR2, XRCC1, SUGP1, HCFC1, SORBS1, SLC67A1, SDHAF2, ZCCHC8, TMEM70, C9orf40, PSMA2, HSF2, CYB5R5, NUP205, CDH2, GRB7, C12orf43, MTMR14, TMEM201, ZNF20,
RPS27L, STK11, SLC35E1, AMN1, RPN1, MTA1, RTCA, RBBP5, KLLN, GANC, SPRED1, CASTOR1, RNF139, KLHL26, SLC27A4, CPSF2, ATP6V1C1, ZNF668, NEMP1, PEX12, SHOC2, MCAT, RCOR3, ZFYVE1, ADISSP,
LMNB1, SAP30, SPAG5, PGAP3, CDH1, TRIB1, PIP5K1B, GLUD1, DNASE1L1, THAP10, SLC16A13, ADAMTSL5, ERGIC2, ARPC5, NRSN2, PAPOLA, SUMO3, TRAF6, SEC24A, TMEM184C, MED22, DNAJC14, CCDC77, HK2, PGM2L1,
MTX3, YAP1, CDK5RAP1, RAB4B, TRMT13, SLC46A3, GRN, ENDOG, EPS8, CEMP1, GINS1, HACE1, COX4I1, TRIM24, RASSF7, ZNF384, TAB1, KLHL7, H2AJ, CTSH, ANAPC1, CEP192, TMX3, PTGES3L, BORA,
SNX17, TSEN34, DNMT1, DICER1, RARG, ELF1, JKAMP, ITPR1, MPHOSPH8, ADPGK, PPP3CA, ABCC3, ZNF266, PCLO, PDZD8, ORC2, S100A2, STT3A, LNPEP, RAB2B, PIK3C3, GOT1, PIK3R4, CA2, HYCC2,
HERC4, MRPS12, PALS1, RPL35, DLD, GPSM2, SBDS, YBX3, RCHY1, ALG10B, CDC25B, KPNA6, SCO1, EXOSC8, TAF4, PRG4, UVSSA, CEBPB, ARFGAP2, ITFG1, BIRC5, BCL2L12, RPP21, SLC61A1, ECT2,
RAB11FIP4, HOMEZ, U2AF2, ZFPM1, CLDN12, YIPF5, PKNOX1, DUSP8, ZNF79, CTDSP2, DYNLT1, ZBED5, USP20, ARPC3, SKIC2, SPCS2, GEMIN2, PNPO, CEBPG, EZH2, MEGF9, EIF5B, MCTP1, CTDP1, ALDH1A2,
BUD31, NPM1, MASP2, CRYBG2, MATCAP2, GLS, RTL5, RFX2, WDFY1, VAMP8, ZNF670-ZNF695, ATF4, KPNA2, CCDC88A, CGB1, GPT, COQ6, ZBTB22, ERI3, TMEM132A, KPNA5, GPX1, NOL7, MRPL24, AURKB,
EPHX2, TSC1, TJP2, NXT2, EPM2AIP1, NRXN3, GPBP1L1, CCDC61, ZNF189, DGAT2, ASCC1, ADAM15, CTNND1, TBC1D31, TRIM32, RPS25, BRWD1, ENGASE, NTHL1, SMC3, ACAP2, ARID1B, SEMA4B, CISH, NSMCE1,
CDKN1B, PPFIA1, XPR1, INSM2, FAM120B, SLC17A7, TOGARAM2, C17orf100, SMG8, POLR1D, ZNF257, EEF1AKMT4, RPS26, COMMD1, ABCC2, PSMB10, ATP2B4, PKN2, STARD7, KYNU, MAGT1, HEBP2, UBE2F, PLS3, LTV1,
IL40, LPIN1, MESD, BCAR1, CCDC107, GLRX5, HIVEP3, MGA, TAB2, MTA2, AHNAK2, MTCH2, AKR1A1, AKAIN1, ZNF440, PUDP, ETV2, PRKACA, ATAD2B, SLC27A1, STAT1, HYKK, COPS4, ACBD5, ZNF75D,
GATD3, FBXO28, STOX2, PIGU, LYRM7, USPL1, FAM117B, SEPTIN10, FAM151B, TMEM39B, TTC9, TCTN3, DEDD2, C2CD5, OGDHL, FAM13A, NDUFA3, SPATA24, TIFA, ZNF512, EIF2D, SELENOO, TMEM53, ASPH, DDX10,
ARRDC4, STX18, ALG12, RIPK1, VBP1, PNRC2, SMG9, RNF34, C18orf21, OSBP, TRAV17, TMEM175, ZC3H12A, MZT2B, NQO1, SCN9A, BRD8, ZNF286B, MEX3C, HPS3, CEACAM19, RAB30, SORT1, DENND6B, LHFPL5,
MTBP, GMPPB, CEP68, ZNF551, URM1, ARF4, LMBRD2, FAM32A, ZNF644, RGL1, SIVA1, TRIAP1, AMER1, PPIF, RNF216, PRDM9, NOL4L, IRX3, ERH, SNAI3, ACAA1, PMPCA, ALDH1B1, PLK3, ACKR2,
RBM43, DCTN2, OFD1, NKX3-1, ARRDC1, RBM22, CLNS1A, ANKRD37, RBPJ, B9D1, IRF6, SLC2A8, TEX2, GGH, SOX7, N4BP2L2, ATG13, BARHL1, MEIS2, KIF11, ACTR1A, ACLY, USP39, ZBTB7B, DCDC2,
RECK, WARS1, PYURF, RANBP2, NDUFA5, CUL7, MTF2, NHLRC3, LRCH4, METRN, ZNF227, PIGBOS1, SF3B2, VPS4B, ATF1, VDAC2, ABCC10, MUL1, FHIT, MINDY1, PTPN12, LUC7L2, ETV1, MED27, OTULIN,
TEX264, TASOR2, PDSS2, RNF220, PTPRK, AAR2, SDR39U1, PGM2, VEGFB, CRNKL1, ZNG1E, CEP78, HSPBP1, RGS3, NISCH, HOXC9, ACOX1, KDM4C, SLC25A44, DLX2, SHROOM3, ABCD3, MAN2A1, SHQ1, IQGAP1,
RUFY1, SZRD1, SLC10A3, POLR2G, GATA3, TAF10, COA3, CLSTN1, ABCC5, FAM76B, BROX, UBALD2, MC1R, SRGAP3, C7orf25, SRGAP2C, ABHD12, SEC22C, TATDN3, SLC39A6, CPT1A, CARM1, CBY1, PCGF1, PUS1,
POLR3D, ASF1A, DPY19L4, ENTR1, CPEB3, ABCA3, SYAP1, RANBP6, DMAC2L, RPS6KA3, YARS1, MYH14, PDPR, CSRP1, AVPI1, APPL1, C6orf52, MRPS16, DCK, MDC1, BBOF1, FASTKD5, SNX12, SARS2, DOHH,
ZNF419, TIMM17B, ARMC5, DDX19B, DLEU1, SLC33A1, UBE2M, CASP8, SLC60A2, CHCHD10, ITK, ABCB10, FBXL2, TUSC2, MRPL52, MTRR, SBF1, ELAC2, ARID4A, H2BC13, TCF3, ALOXE3, ZBTB41, RADIL, CHMP4A,
SAMM50, IFT57, PTTG1, ZFPM2, BOLA1, NCAPG, CNGA4, C19orf38, ZNF324, UBE2C, RLN2, HSPA6, SLC25A35, TMEFF2, NEDD9, SENP1, ANKRD27, ATG10, DDC, RPL37, PNRC1, ZNF878, USP24, PROCA1, UBB,
GLYR1, CFAP36, RANGAP1, GPR146, PCDHGC3, PLA2G3, GARNL3, SNAPC2, PLEKHF1, GSPT1, EEIG1, SPINDOC, ITPR2, HABP4, DET1, CADM2, FN3KRP, ZKSCAN1, STX16-NPEPL1, SLC25A48, SEH1L, ELOVL5, SCARB1, UNKL, TLNRD1,
TM7SF3, ANKRD11, BIRC6, ANKRD16, UPF3A, TIGD4, UBR2, FYN, IRGQ, SLC25A3, ZNF628, DNAI4, FAM227B, MDH2, ATRAID, TMEM243, CTDSPL2, RNF157, BOLA3, MRPL27, ZNF174, SEPTIN9, RPE, RUSC1, TAMM41,
ZNF718, RGMB, SYNGR2, CMSS1, TSTD2, BMP8B, LSM2, FKSG59, RELB, SLTM, SPTAN1, ZNF552, CCDC163, TFRC, ABCB9, IKBIP, KCNJ11, NAA80, ACTL6B, SPNS1, GARIN5A, DDIAS, TXNL4A, ANKMY2, MED29,
CNOT9, RELCH, ZWINT, FBXW8, MTFR2, AFG3L2, CAB39L, CHMP1B, GLRX, NCAPH, PUF60, NEK2, INKA2, MALSU1, GMDS, CCDC142, SEC23B, SYDE2, PRTG, THUMPD1, UQCC4, EXOC7, MARF1, ADAD2, INO80B-WBP1,
CENPC, RAB3GAP2, ORMDL2, TACO1, MFSD2A, INTS13, ZBED6, MYCL, TCFL5, EDC4, EIF2S1, ZWILCH, MAU2, BRIX1, DNAJC8, SOWAHB, CTDNEP1, NSL1, NDC1, GTPBP3, KRT18, FNTB, PDK2, CRELD1, SMARCD2,
PIDD1, MTFR1, EEF1G, ACSL5, ABHD8, STMN1, PRDX1, SH3D19, PRSS27, KATNB1, COXFA4L2, DRG2, DNAJB5, PLXDC1, ABRAXAS1, ZNF614, CIC, CLDN23, CLEC16A, TLCD2, SMIM15, CDC42EP4, ILKAP, SFT2D1, MAFA,
C9orf72, PRR36, EXPH5, LRPPRC, IGSF9B, CRHR1, ANAPC4, RAP2A, HBS1L, RRP15, IL11RA, RPL26L1, TERF2, NDUFA9, NR2F1, PLPPR1, AIRIM, ZFYVE19, LANCL1, EXO1, CPSF7, ZNF200, PSMC3, TOPORS, RPS14,
TGFBI, TCTN1, SLC25A27, GNAZ, NUP42, RNPC3, C1orf35, TREX2, C3orf38, ARHGEF37, GDF5, PACRG, KATNA1, AIMP2, IGSF9, BTBD16, PDHA1, MED10, CCDC137, NAMPT, WDR38, AK5, MLEC, TMEM86A, RAET1G,
RASAL2, ZNF443, MAPK7, RGN, COA1, TRIM29, EFNB1, TMEM41B, PCCB, VSIG10, UBXN1, PPM1H, PDPK1, RTTN, SNRNP40, CASC3, ANP32E, SETD3, ZSCAN2, PIGK, DDX3Y, QPCTL, RAB40C, FAM8A1, RBM26,
PIK3R3, VKORC1L1, TYMS, ENTREP3, ASCC3, SPINT1, CRYZ, PMEPA1, GTF2H2C, ZNF101, ERMARD, SUPT4H1, ALPK1, CDKL2, USP49, KCTD14, ZNF778, MRPL17, ATP6V1G2-DDX39B, ACTR2, NUP153, CDKL5, RFWD3, MRPS27, COMMD5,
LSG1, ZNF688, BLOC1S3, TRAPPC8, PRMT1, JUND, ST13, ALS2, NBR1, CCNL2, MEF2D, TMEM116, VIL1, APBB3, UTP3, RBBP6, GIN1, HP1BP3, YTHDF2, TPCN1, SARS1, CCT3, DDOST, CAMK2B, TIMM23B,
TMEM203, APAF1, PSME2, ZNF93, HLTF, LRIF1, FUT8, MAPDA, FBXW5, TOMM40, PRKACB, FARS2, EID2, GDF11, STIMATE-MUSTN1, EED, COTL1, EXOSC2, UNC45A, EDA2R, SIN3A, RITA1, ISCA1, R3HCC1, PGAP4,
ESRRA, ACY1, VPS41, SUV39H1, SH3BGRL3, AAK1, MAN2B1, H2AX, IRF2, TAPBPL, MAP3K7CL, TSTD1, XRN1, TNPO3, ORMDL1, SMAD5, NSA2, CCDC47, MRPL47, ERCC6L2, PEBP1, PGAM5, SLC25A32, LRRC40, KIF23,
STARD10, HEG1, MTG2, FOSL2, ARHGAP21, GLDC, MTFP1, ZBED8L, ANKZF1, FOXA3, ZNF706, CRTC2, PACS2, HHATL, MTRFR, GCH1, RPL3, DDX43, C18orf54, ANOS1, ATP10D, NCK1, CGN, HCN3, ABHD3,
BST2, SLC25A33, EFCAB14, ZNF846, CAPN10, GUCD1, ALDOC, CNTN5, MEF2A, RBM45, FH, NR2C1, LRRC73, CCDC97, PITHD1, ZSWIM7, MAP2K7, MRPL45, TMEM205, SEC11A, HOMER2, TBC1D16, SLC9A1, SLC7A6, DHDDS,
DCTN5, ZMYM6, ARHGEF38, TSPAN19, UBE2S, DNAH14, MTF1, KANSL3, SLC60A1, APEX1, FABP6, RBMX2, CPOX, PABPN1, MKLN1, MITD1, RPRD2, ZNF224, NFX1, EPRS1, C2orf76, SINHCAF, PRCP, FAM174A, SSBP3,
AMOTL2, TNPO2, MRPS34, ATP6AP1, ACOT7, SLIRP, ST3GAL5, HINT2, FXR2, H2AC4, NARF, RSRC2, AHI1, KIF18B, CCDC14, ANKS3, TNFRSF10A, LYAR, TMEM8B, SCRN3, RNF123, CETN2, ARF6, MAPK8IP3, GTF2A2,
WTAP, ISG15, MEX3B, SERPINB8, ADAP2, H2BC5, PEMT, ABCF1, VWA7, RANGRF, DGCR8, PRRG2, CPTP, ROMO1, VIPAS39, MIS18A, SLC25A16, SLC38A11, ZNF530, HNRNPDL, GABPA, EXOC8, PSMG2, BPHL, SDF2,
RYR2, NFATC4, DYNC2I2, R3HDM2, TMEM256, ITGB8, BTNL8, MICALL2, ACTB, MRPS14, PDK1, DCUN1D3, PPIL2, EMC6, PARD6A, TWNK, TRIM5, CHCHD2, ENPP3, SKP1, PTGR2, RPP14, LEMD3, COX19, KANSL1,
GATM, KBTBD6, SPTLC1, USP32, OSTF1, TOP1MT, OTUD5, HASPIN, SNRPC, OIP5, GSK3A, GDF9, METTL15, MLLT6, MYRIP, PARP3, PLPP5, COQ4, H2BC17, XAB2, HPD, TMEM97, GRSF1, ZDHHC12, ATF7,
ZNF565, CATSPERD, DNAJC7, LYPLAL1, SPRING, SLC39A9, WNT3, RNFT2, EIF4EBP3, IPPK, CKAP5, MED6, KMT5B, ELF2, RBM3, AKAP19, CHST12, GLRA1, CMC2, FKBP4, EPHA2, FASTKD3, RPLP2, HTD2, ING2,
REXO2, EIF3A, ZNF587B, CHCT1, CARHSP1, THAP2, WRN, ZNF772, AKR1D1, HOMER1, NFYC, CHD1L, PRDM10, TRIQK, UBAP2L, POLR2M, MIDEAS, PDS5B, GNG7, GOLGA8B, CEP85, YPEL3, UBALD1, KIF22, MED21,
MARCHF4, KLC4, CKS1B, EPG5, ZBTB24, FAM216A, PPP2R2C, SFT2D3, RWDD1, DDX46, IFITM3, CTNNBL1, MUTYH, LMF2, CLUH, RTEL1, NID1, MTERF1, CRYZL1, HECTD1, MPV17L2, SUN2, EFCAB12, EEF1D, DPH1,
CCDC146, PHF14, RO60, RNF26, VCF1, GALNT9, CDNF, CENPS, ATP8B1, DCTPP1, NMNAT1, DCLRE1B, RPL36, CTNNBIP1, BICD2, TTLL4, SYBU, ANKHD1-EIF4EBP3, RBM42, SLC7A2, PIAS4, SPPL2B, TRAK2, SLC44A1, MIB2,
TUBA1B, DNAJC25, MRPL34, ZNF646, IFRD1, CCDC25, CRELD2, PLCG1, ZFPL1, TSNAX, APMAP, SLC2A12, BUD23, EMC10, LDAH, VCL, PRDX5, CITED4, MRPL36, ZNF33B, HNF4G, TANGO2, BECN1, COPS7B, SART1,
USP9X, CLTA, SUFU, TNRC6C, HNRNPF, ZNF25, DORIP1, DCP2, CCL15, EIF2B2, DRC9, FHIP1A, YPEL2, TSR1, RPL14, SLC35F5, NOMO3, DENND2D, SUPT5H, EFNA3, CD19, ZNF843, BHLHE41, PER1, ZNRF3,
LGR4, EFNB2, FAM156A, MAP3K5, NXF1, RPL17, SERF2, SNRNP25, RAE1, MORC4, CBX4, TRMT10C, GRWD1, ZNF660, NUDT19, EPS15, SLC2A4, TRIP11, NPDC1, NASP, MAZ, MDH1, ENC1, SMU1, DUSP10,
LRRC57, NLRP14, DDX23, SERTAD2, GRPR, TMEM115, CMC1, SRSF11, HRH3, PHF7, IZUMO4, HAGH, HDLBP, TM4SF1, KCNK9, ETV5, ABHD17C, ID1, THADA, ADPRM, TMEM168, PSAP, KANK3, CPS1, GNG4,
TOMM34, RAB24, LCA5, ATP5F1D, PLEKHJ1, COP1, LFNG, ZNF177, HACD3, CEP126, SUDS3, TIMM10, EFR3B, RPUSD2, PIWIL2, PCK1, POLR2A, RIOK1, PDXP, H2AC21, TMEM39A, DEPDC5, HPS5, RPL28, SYNJ1,
STX3, NOAZFP, TOMM22, SEC31A, PHLDA1, C8orf76, FOXJ3, CFAP299, FA2H, PTGR3, ZC3H3, CDC37, CYB5A, STK16, PAFAH2, ZNF891, BLOC1S5-TXNDC5, KAZALD1, PROC, VPS45, SPAG7, RALY, YIF1B, PIK3C2B, PARD6B,
ZNF805, POLR2D, ZC3HC1, CALM2, IQCC, FERRY3, SLC25A30, PIGA, MPZL3, CADM1, SELENOF, HSPA8, TMEM144, GTF2H5, KLC1, TBCCD1, CIPC, ZSWIM9, TWF2, VASN, KCTD3, RIMBP2, SIPA1L3, TUBGCP6, KIAA1143,
MRRF, BYSL, C18orf32, RHEB, HOXA4, FAM86B1, SLC25A22, RIC8A, GID8, OGT, ACTR3B, EIF1AY, RUBCN, UBE2G2, MIF4GD, TSEN2, POGLUT3, ANAPC2, ZMYM3, BCAP29, CNKSR1, RPL27A, ATP6V0B, EXOSC4, FGFRL1,
ABRAXAS2, RBM14, C5orf22, SAFB, NCAPH2, EXD3, WDR59, PPARA, ESPN, AKR1C1, ZNF500, NAPEPLD, PSMB4, CALCOCO1, PSMG3, CCZ1, ORC1, SPECC1, ARL3, FNBP4, PLCXD1, POLI, AKT1S1, STEAP3, NECAB3,
NUCLEOLIN, ECE2, FAAP20, RNPS1, MFSD12, YBEY, NOXA1, CIRBP, DOCK4, DHX40, TMX2, TMEM245, TMEM101, ALKBH5, MMUT, RNF166, DCAF6, PRR3, CCDC124, RHOQ, BCL2L13, KCNC3, OXR1, JAG2, CCDC122,
CCDC125, SYN1, ECSIT, YY1, DDX39B, TMEM65, GPR108, STX16, ARHGAP33, ADGRF3, HLA-DRB1, HDAC6, H2BC12, TMED3, IRF2BP1, APEH, GLRX3, METAP1, PFKFB2, FBXL9P, TIMM17A, NBEAL2, YJU2B, BRD3OS, SOX9,
VPS35, MTNAP1, CCNH, B4GALNT4, CCAR2, ZNF100, ACACA, SULT1A1, LIPT2, LYST, BICRA, PSENEN, KBTBD13, DUSP28, RPL23, SAMD9, CCT7, RC3H2, CERK, LSM14B, NUP107, BCAS3, NONO, POTEF, RAB21,
PORCN, TSNAXIP1, PROCR, SMIM35, ZNF823, C12orf76, ATAD3A, ATP1B1, PCM1, MEN1, ELMO2, WAS, MCL1, ERP44, ZNF613, LMNTD2, TNFRSF10B, CFAP410, ETV3, TAF5, LRSAM1, ZNF787, C16orf46, SLC7A6OS, PSD,
CCS, PHLPP1, EMC4, CA13, PSMB8, ZNF658, LSS, CCNA2, ATOSB, CNTRL, TLE1, COPS7A, CEP250, H1-4, SRARP, RANBP1, DAPK1, WASHC3, SMIM30, DPF1, NR1H2, ONECUT2, ZFP91, COX20, PLEKHD1,
ETFDH, ACSS2, COMTD1, P2RX6, NSUN6, ADAM22, ZNF80, SLC39A13, AASDHPPT, LIPG, SLC4A8, VAMP4, STAT2, GATB, MST1R, MPND, THAP8, HPSE, TRNT1, TRNP1, NUDT15, CALR3, EMSY, ARID5A, NCBP2AS2,
WDR31, HOXA5, ACTR6, RNF181, NEURL4, PEX2, ASTN2, CITED2, NRL, ATP7B, DOLPP1, PICK1, APC, MSTO1, DNAJC19, GTF3C5, PCDH1, TEDC1, CEP295, ABR, ANO8, NRBP1, PPM1A, KIF18A, THTPA,
STARD9, DCPH1, MPLKIP, CCDC12, PDS5A, BLOC1S1, PPP1R14B, SP1, PSMD12, SPATS2L, CAMSAP2, TAF1D, TMED5, PDF, ENOPH1, ZIM2, INPP5A, CDK5, CHMP7, EXOSC3, SELENOK, PPFIBP1, MACF1, WDR70, COA6,
COPB1, YIF1A, KAT5, TIMM50, DNAL4, GTF2E1, CDKN2D, RPS27A, SWSAP1, HSPA1A, SEPTIN7, SLC38A12, RIDA, PURA, MARCHF8, PXMP4, MGST2, PLPP7, EML6, CDCA8, SLC26A6, CYBC1, ASAH2B, CPLANE2, CETN3,
INTS8, ZSCAN16, GTF2H1, ACVR2A, SS18L2, CEP97, ILF2, YY1AP1, CAT, DROSHA, RRP1, SERINC3, TOMM6, RAB40B, CSNK2A1, RACGAP1, LENG8, RARA, ATP8A1, AK7, TNS3, MMAB, UROS, GPATCH2L, FBXL17,
MYLIP, RND1, ZFYVE21, ZNF280D, CACTIN, TARBP2, SACM1L, LRIG3, SAAL1, TTC17, HNRNPLL, SERTAD1, PTPRE, CDON, SHF, ALOX12B, PIF1, LMAN2L, PNMA1, RSRP1, FBXL6, FAF1, NR0B2, MED19, PIK3IP1,
SH2D3C, PNPLA2, TET3, NDC80, OLA1, ZNF691, AGO1, FLYWCH2, VCPKMT, DNAJC10, SLC1A4, ZBTB1, FUT4, AGXT, ZNF169, AASDH, SRPRB, CSDE1, CCM2, IL17RC, G3BP1, BORCS7-ASMT, CRYM, LGMN, PITX2,
ADORA2B, HRAS, HMGB1, GORAB, GART, RGS9BP, NUFIP1, ZNF773, THNSL1, IRS4, CFI, ENY2, ESS2, LARP7, CDC20B, NMRAL1, TTC23L, MYO15B, SNX8, NUP37, TIGAR, CYTH2, POLR3H, TGFBRAP1, CCDC59,
FITM2, UBA6, TUBB, MECR, APH1A, AGR2, SYNRG, FGA, LOC441493, PRP4K, BOD1, HSCB, EBPL, SAP18, ALDH2, SPAG4, ALG13, ELOC, REXO1, THOC5, USP36, LRRC4C, CENPL, TIA1, H2BC4,
CCT2, MACC1, PRSS16, PRMT5, PRCC, TOB2, HTRA2, MRPS10, HCFC1R1, INTS7, ZNF684, PIM2, USF1, PRDX6, BMP4, SDF4, RUNX1, DAG1, ADAM10, STARD3, PYROXD1, MFN2, RARS2, ZSCAN12, TIPE1,
ACAD9, UQCRB, RECQL4, URGCP, CFAP53, TMEM50B, HMGN2, CHP1, GSTM4, RERE, ZCCHC24, IFT20, EMC2, LUC7L3, PA2G4, PSMG1, DTD1, S100A13, PDP2, NCOA3, CYTH1, CLK1, TSSK3, VPS37B, ZBTB2,
GMPPA, C8orf33, CEACAM7, FAHD1, STAU1, FASTKD1, RSPH4A, TOR1B, U2AF1L4, PHF6, POLA1, HMBS, PRPF31, RASSF6, ULBP2, LINS1, LMO7, XPO5, SPRYD3, NFAT5, HAX1, CXXC1, ITSN1, SECISBP2L, SELENOS,
TRAPPC4, RBM47, IRF8, FAM227A, ATG3, GADD45B, NUDCD2, CENPBD1P, DFFB, PTPN1, OGDH, CFAP69, DTWD1, NFKB2, MAP4K1, MAPK1, GRIA2, NUS1, MRPL19, DMXL1, CHCHD1, PIGL, USP54, FOXJ1, NUDT2,
CKAP2L, YWHAE, MKNK1, HMGN5, KIF3C, AZGP1, ZBTB5, SNX1, SAXO6, GABARAP, PFKM, DNAJC17, QTRT2, PCDH9, RETREG3, SLC31A1, OBSL1, BAIAP2, PLD3, CBLL1, TMEM170B, MZF1, TEX14, DPH3, NR2C2,
CNOT1, MTG1, METTL4, CHRNA6, HSF2BP, RCBTB2, SRP14, PER2, ARIH2, NPTN, TFIP11, PSMG4, NFIA, MYOM2, PASK, TBC1D4, EIF6, PRICKLE1, SUMO1, PRKCZ, TTC1, SF3A2, ALG8, RAB28, INTS5,
NDRG4, C9orf85, CENPS-CORT, ISG20, C11orf24, AQR, TMEM192, TTK, SLU7, TMED10, DENND2B, TECR, ETV6, H3C15, LNX2, MROH8, PFKFB4, PIGS, PPP1R7, MRPS17, ITGB1, POR, RHCE, YPEL1, RUSF1,
MLST8, UPF2, PRR14L, THAP1, KRABD4, MAP3K12, KBTBD3, DNM2, SEC31B, NMRK1, ODC1, PIK3AP1, LSM11, CZIB, OSBPL2, UCHL3, RPS20, ERV3-1, LOC102724594, H2BC18, RAVER1, KHDRBS1, MKRN3, NAIF1, GNL3,
GPKOW, PDCL3, TAX1BP1, INTS10, CABLES2, SESN1, KRTAP5-7, SLC22A11, MTO1, RPAP1, SHBG, PRMT2, ADPRS, UPP2, NAPRT, RAB17, NCOA2, MYL12B, ACVR1C, BORCS5, HIPK1, ZNF33A, ZNF724, MFN1, ESRP2,
ZFAND3, CPEB2, SPOUT1, ZFYVE28, ELOVL3, ZC3H4, NPPC, MGAT5, CDKL3, GAPDH, MTMR2, TBCD, AP3S2, DCAKD, OGFOD1, CTR9, RPA2, SMARCAD1, RAB3C, GALK2, EME2, CDKN1C, RDH14, ACTR5, MAML1,
KIF2C, UGGT2, RHBDD1, ZFTRAF1, AAMDC, SPC25, SMIM14, CHMP1A, SASS6, ZGPAT, DAP3, ALDOA, TUBGCP3, CTSL, ESCO1, MTTP, TAF6L, RHOF, AP5Z1, TNPO1, SIL1, SNRNP27, CACUL1, AHSA2P, BHLHE40,
FBXO24, DIPK2A, DNTTIP1, DGKA, DRC10, FGD4, ZNF391, VPS29, SYNM, PNPT1, ZNF689, SDK2, RNF31, GCAT, C8orf44, TOX4, DPCD, TEDC2, GOSR1, UQCRH, PCBP1, LSM7, NRXN1, ERAL1, ZNF155,
ATIC, LACTB, DHX35, IMPA1, PTPRG, SLC6A12, FBXO36, ANXA7, PTH2R, MRPL21, POC5, ARFIP2, PSME3, SPAG1, TK1, NPLOC4, ZNF441, MSX1, RRM2, WDR45B, FAHD2A, OTUD6A, CHFR, FBXO5, SNX5,
TRAV10, TIPARP, VASP, PIK3R1, PNKD, SAE1, OCEL1, CYP4F11, GPR137, CTSA, NFE2L2, S100A6, GALNT18, STEEP1, ANAPC5, FKBP15, TMEM263, YTHDF3, APLP2, RPL41, SLAIN1, MTRES1, CLN5, CACNA1A, ARL16,
UBA1, HGD, CCNYL1, AKTIP, MST1, HMCN1, RBFA, IMMT, NXT1, TENT5A, PTK6, C22orf46P, PHTF2, BCL7B, NIPA2, PAX9, CGB7, SDHD, CYP24A1, MAN1C1, TRAM1, PPIP5K2, TMUB2, AMBRA1, BRK1,
INVS, ACSM3, DLAT, RBBP7, ZNF442, ZC2HC1C, NOP53, ANKRA2, RHBDD2, OSGIN2, ZNF273, LRRC28, DGUOK, SLC7A11, BCCIP, SSBP2, ZDHHC5, CNIH1, CCDC121, ANKLE2, ZNF433, RIMOC1, PSAT1, CSTB, TMTC3
